Organism: Bos taurus
Source: Gene Ontology annotations
Aspect: molecular function
Evidence codes: IBA biological aspect of ancestor; IEA electronic annotation

Genes annotated directly (2):
- ABCA12 (ATP binding cassette subfamily A member 12): enables, IBA; IEA
- APOA1: enables, IEA

GO term: apolipoprotein A-I receptor binding
Binding to an apolipoprotein A-I receptor.
Identifier: GO:0034191
Parent terms: is a apolipoprotein receptor binding
